Organism: Homo sapiens
Source: Harmonizome dataset DISEASES Text-mining Gene-Disease Association Evidence Scores
Set type: disease
Association: gene-disease associations from automated text-mining of biomedical literature
Measurement: association by text-mining

Genes (38):
TRPV6, CTNND2, PTER, ASAP2, ZFR, CDH12, UBE2G1, MTMR12, UBE2G2, SLC15A4, C1orf167, SUB1, MCM8, SEMA5A, UBE2QL1, CDH6, SYVN1, DNAH5, PSEN1, MYEF2, TERT, MED10, UBE2S, NCOA2, NOP2,
INA, TPI1, IVD, WNT3A, HEXB, GOLPH3, ELP1, PAX3, DNM2, EGR1, GSK3B, GUCY2C, CDH2

Gene list: cri-du-chat syndrome
OMIM mapping confirmed by DO. [SN]. (Human Disease Ontology, DOID_12580)
